Organism: Homo sapiens
Source: miEAA, GO Annotations indirect mature

microRNAs (55):
hsa-miR-101-3p, hsa-miR-107, hsa-miR-10b-5p, hsa-miR-125b-5p, hsa-miR-1262, hsa-miR-137-3p, hsa-miR-146b-5p, hsa-miR-181c-5p, hsa-miR-186-5p, hsa-miR-193b-3p, hsa-miR-199a-5p, hsa-miR-199b-5p, hsa-miR-19a-3p, hsa-miR-20a-5p, hsa-miR-218-5p, hsa-miR-221-3p, hsa-miR-222-3p, hsa-miR-25-3p, hsa-miR-25-5p, hsa-miR-30a-5p, hsa-miR-32-5p, hsa-miR-335-5p, hsa-miR-34a-5p, hsa-miR-3622a-3p, hsa-miR-3622b-3p,
hsa-miR-363-3p, hsa-miR-367-3p, hsa-miR-4305, hsa-miR-4433a-3p, hsa-miR-4490, hsa-miR-4504, hsa-miR-4524b-3p, hsa-miR-4690-3p, hsa-miR-4701-3p, hsa-miR-4768-3p, hsa-miR-4774-5p, hsa-miR-4786-5p, hsa-miR-500a-3p, hsa-miR-517-5p, hsa-miR-544b, hsa-miR-549a-3p, hsa-miR-5684, hsa-miR-5685, hsa-miR-582-5p, hsa-miR-655-5p, hsa-miR-658, hsa-miR-663a, hsa-miR-6736-5p, hsa-miR-6765-3p, hsa-miR-6807-5p,
hsa-miR-7-5p, hsa-miR-7162-3p, hsa-miR-8063, hsa-miR-92a-3p, hsa-miR-92b-3p

microRNA set: mast cell chemotaxis (GO:0002551)
